sympathetic ganglion development
Canis lupus familiaris, Gene Ontology annotations

The process whose specific outcome is the progression of a sympathetic ganglion over time, from its formation to the mature structure.

Identifier: GO:0061549
Parent terms: is a ganglion development; part of sympathetic nervous system development
Aspect: biological process
Evidence codes: IEA electronic annotation; ISS sequence or structural similarity

Genes annotated directly (1):
- CTNNB1 (catenin beta 1): involved in, IEA; ISS

Genes annotated directly: involved in, IEA (4):
ASCL1, NRP2, FZD3, SEMA3F
